# trimethoprim

Organism: Homo sapiens
Source: DSigDB
Evidence: PubChem bioassay activity

Targets (2):
- CYP3A4 (cytochrome P450 family 3 subfamily A member 4): Potency 12.5893 uM
- CBX1 (chromobox 1): Potency 0.006 uM
